Organism: Homo sapiens
Source: HGNC gene groups

Members (1):
- ASPRV1 (aspartic peptidase retroviral like 1)

Gene group: Retrotransposon derived ASPRV1
ASPRV1 is one of the human genes that have been domesticated from retrotransposons during vertebrate evolution. The protein expressed from this gene was defined as a retrovirus Gag-like protein as — besides its enzymatic domain — it contains a domain that is homologous to that of the Gag structural domain of the canonical retroviral polyprotein. The evolutionary origin was demonstrated by the homology between its Gag-like and protease domains and those of the retrovirus/retrotransposon proteins. References: PMID:39098535, PMID:29328916.
Identifier: HGNC group 3465
Parent terms: subgroup of Gag like LTR retrotransposon derived genes
